Set: permeabilization
Species: Homo sapiens
Database: Harmonizome dataset GeneRIF Biological Term Annotations
Set type: biological term
Association: gene-biological term associations from literature-supported statements describing functions of genes
Measurement: association by literature curation

Genes (33):
- APP (amyloid beta precursor protein)
- BAK1 (BCL2 antagonist/killer 1)
- BAX (BCL2 associated X, apoptosis regulator)
- BCL2 (BCL2 apoptosis regulator)
- BCL2L11 (BCL2 like 11)
- BECN1 (beclin 1)
- BID (BH3 interacting domain death agonist)
- CASP2 (caspase 2)
- CASP3 (caspase 3)
- CTSD (cathepsin D)
- CYCS (cytochrome c, somatic)
- DIABLO (diablo IAP-binding mitochondrial protein)
- DNM1L (dynamin 1L)
- DRAM1 (DNA damage regulated autophagy modulator 1)
- DYNLT1 (dynein light chain Tctex-type 1)
- FGF1 (fibroblast growth factor 1)
- GAPDHS (glyceraldehyde-3-phosphate dehydrogenase, spermatogenic)
- HEBP2 (heme binding protein 2)
- KCNN4 (potassium calcium-activated channel subfamily N member 4)
- LTF (lactotransferrin)
- MAP4 (microtubule associated protein 4)
- MAPK8 (mitogen-activated protein kinase 8)
- NUP62 (nucleoporin 62)
- P2RX7 (purinergic receptor P2X 7)
- PANX1 (pannexin 1)
- PLA2G2D (phospholipase A2 group IID)
- PRF1 (perforin 1)
- SNCA (synuclein alpha)
- STYXL1 (serine/threonine/tyrosine interacting like 1)
- TNFSF10 (TNF superfamily member 10)
- TP53 (tumor protein p53)
- VDAC1 (voltage dependent anion channel 1)
- XIAP (X-linked inhibitor of apoptosis)
